BEND6
Homo sapiens, miEAA, NPInter mature

microRNAs (33):
hsa-miR-100-3p, hsa-miR-103a-2-5p, hsa-miR-106a-3p, hsa-miR-125a-3p, hsa-miR-1285-3p, hsa-miR-1301-3p, hsa-miR-1322, hsa-miR-133a-3p, hsa-miR-133b, hsa-miR-200a-3p, hsa-miR-200b-3p, hsa-miR-200c-3p, hsa-miR-214-3p, hsa-miR-3147, hsa-miR-3152-3p, hsa-miR-363-3p, hsa-miR-380-3p, hsa-miR-452-3p, hsa-miR-466, hsa-miR-486-3p, hsa-miR-511-5p, hsa-miR-549a-3p, hsa-miR-550a-3p, hsa-miR-576-3p, hsa-miR-600,
hsa-miR-603, hsa-miR-612, hsa-miR-632, hsa-miR-635, hsa-miR-654-3p, hsa-miR-656-3p, hsa-miR-889-3p, hsa-miR-96-3p
